Psammoma_body
Homo sapiens, Enrichr library Jensen TISSUES

Set type: genes or proteins expressed in a tissue or cell type
Resource: http://tissues.jensenlab.org/

Genes (10):
ASMTL, CALCA, ENO2, KRT7, MME, SST, TFE3, TG, TMT1B, WT1
